Organism: Homo sapiens
Source: Gene Ontology annotations
Aspect: biological process
Evidence codes: IC inferred by curator; IDA direct assay; IEA electronic annotation; IMP mutant phenotype; NAS non-traceable author statement

Genes annotated directly (5):
- GSTP1 (glutathione S-transferase pi 1): involved in, NAS PMID:18962899
- NLRP3 (NLR family pyrin domain containing 3): involved in, IMP PMID:11687797
- ADORA1 (adenosine A1 receptor): involved in, IEA
- APCS (amyloid P component, serum): involved in, IC PMID:14607961
- INS (insulin): involved in, IDA PMID:11443198

Further genes annotated to more specific terms (5):
NPY, MIR302E, NPY5R, SELENOS, FCGR2B

GO term: negative regulation of acute inflammatory response
Any process that stops, prevents, or reduces the frequency, rate, or extent of an acute inflammatory response.
Identifier: GO:0002674
Synonyms: down regulation of acute inflammatory response; down-regulation of acute inflammatory response; downregulation of acute inflammatory response
Parent terms: is a regulation of acute inflammatory response; is a negative regulation of inflammatory response
Regulates: negatively regulates acute inflammatory response
Child terms with annotated genes: negative regulation of acute inflammatory response to antigenic stimulus (5)
